Nestor-Guillermo progeria syndrome
Homo sapiens, GenCC gene-disease validity submissions

Identifier: MONDO:0013523

Genes (1):
- BANF1 (barrier to autointegration nuclear assembly factor 1): limited (autosomal recessive, Ambry Genetics); limited (autosomal recessive, ClinGen) PMID:21549337 PMID:32783369; limited (unknown, Labcorp Genetics (formerly Invitae)) PMID:21549337 PMID:21932319; supportive (autosomal recessive, Orphanet) PMID:21549337; 2 more
